# Chronic Brain Injury

Organism: Rattus norvegicus
Source: Rat Genome Database disease ontology annotations
Evidence codes: ISO sequence orthology

Conditions characterized by persistent brain damage or dysfunction as sequelae of cranial trauma. This disorder may result from DIFFUSE AXONAL INJURY; INTRACRANIAL HEMORRHAGES; BRAIN EDEMA; and other conditions. Clinical features may include DEMENTIA; focal neurologic deficits; PERSISTENT VEGETATIVE STATE; AKINETIC MUTISM; or COMA.

Genes annotated directly (2):
- Apoe (apolipoprotein E): susceptibility, ISO PMID:9214529
- Tardbp (TAR DNA binding protein): ISO PMID:20720505

Identifier: DOID:9005179
Synonyms: Chronic Brain Injuries
Parent terms: is a Brain Injuries; is a Chronic Brain Damage
